Relations of Homo sapiens ENAM in curated interaction databases, through Pathway Commons

ENAM interacts with FAM20A (IntAct) [PMID 25789606]; FAM20C (IntAct) [PMID 25789606]; NCL (IntAct/BioGRID) [PMID 30021884]; NEK4 (IntAct/BioGRID) [PMID 25798074]; SIK2 (BioGRID) [PMID 33947818].